# hereditary nonpolyposis colorectal cancer type 2

Organism: Danio rerio
Source: Alliance of Genome Resources disease annotations
Evidence codes: IEA electronic annotation

A Lynch syndrome that has material basis in heterozygous mutation in the MLH1 gene on chromosome 3p22.2.

Associated genes (1):
- mlh1 (mutL homolog 1, colon cancer, nonpolyposis type 2 (E. coli)): implicated via orthology, IEA based on MLH1 (Hsa), MLH1 (Sce)

Further genes annotated to more specific terms (2):
fhit, msh2

Identifier: DOID:0070274
Synonyms: COCA2; familial nonpolyposis colon cancer type 2; FCC2; HNPCC2
Parent terms: is a Lynch syndrome
Child terms with annotated genes: Muir-Torre syndrome (3)
